ischemia
Homo sapiens, Harmonizome dataset GWASdb SNP-Disease Associations

A hypoperfusion of the BLOOD through an organ or tissue caused by a PATHOLOGIC CONSTRICTION or obstruction of its BLOOD VESSELS, or an absence of BLOOD CIRCULATION. (Experimental Factor Ontology, EFO_0000556)

Link: http://jjwanglab.org/gwasdb/gwasdb2/gwasdb2/go_trait/DOID:326
Set type: disease
Association: gene-disease associations by manual GWAS curation
Measurement: genetic association by data aggregation from genome-wide association and other genetic association studies

Genes (57):
TRIM65 TRIM47 WBP2 PDCD11 FBF1 MRPL38 NT5C2 PMF1 UNC13D COL25A1 MTHFD1 PTGDR ACOX1 CALHM1 AMZ2P1 PRDM16 TRPM1 PPP1R36 CNNM2 CHL1 SETBP1 LEPROTL1 FOXP2 XPNPEP1 CNTNAP2
PITRM1 IGSF21 KIRREL3 LOC285692 DHX57 GEMIN6 MAP3K1 APBB2 GNG12 SLC25A44 ICA1L GNA13 KCNK2 NCOA2 GMDS PPM1H CALCRL FHOD3 PTPRZ1 PCGF6 MYO6 PRKAB1 COLGALT2 SH3PXD2A CARF
SRSF7 LRRTM4 AK9 EFEMP1 GALM WASF3 RHBDD1
